Set: Adenine
Organism: Homo sapiens
Source: Harmonizome dataset DrugBank Drug Targets
Set type: drug
Association: protein-drug associations by manual literature curation
Measurement: association by literature curation
Link: http://www.drugbank.ca/drugs/DB00173

Genes (7):
- ACP1 (acid phosphatase 1)
- PECR (peroxisomal trans-2-enoyl-CoA reductase)
- SRPK2 (SRSF protein kinase 2)
- UGT1A1 (UDP glucuronosyltransferase family 1 member A1)
- APRT (adenine phosphoribosyltransferase)
- MTAP (methylthioadenosine phosphorylase)
- ACACB (acetyl-CoA carboxylase beta)
